Organism: Homo sapiens
Source: miEAA, NPInter mature

microRNAs (1):
hsa-miR-106a-3p

microRNA set: RP11-264B17.3
